Organism: Homo sapiens
Source: DSigDB
Evidence: text mining of abstracts

Genes named with it (34):
- BNC1 (basonuclin zinc finger protein 1): PMID 22890703, 19917568, 23306556, 21284860, 22421400, 21911609
- RAC1 (Rac family small GTPase 1): PMID 21563770, 20237079, 20098689, 20930109, 23747564
- ASIC1 (acid sensing ion channel subunit 1): PMID 20181928, 21753073, 21753073, 20064854, 20064854, 21998313
- CFB (complement factor B): PMID 24005470, 23016708, 20495897, 24701564, 23864606
- AURKB (aurora kinase B): PMID 20525693, 20525693, 20007351, 24608976, 24608976
- PLAU (plasminogen activator, urokinase): PMID 21544803, 21978672, 23234499, 24174387, 22634011, 22443116
- AGT (angiotensinogen): PMID 23503843, 21029392, 21300056, 24026042, 22966789
- MMP2 (matrix metallopeptidase 2): PMID 20151228, 20151228, 22443116, 21537843, 20338684, 22683701
- ICAM1 (intercellular adhesion molecule 1): PMID 21951807, 21951807, 23913188, 23913188, 21883894
- ATP4A (ATPase H+/K+ transporting subunit alpha): PMID 23649374, 20362281, 24701564, 20038664, 24211335
- PRCP (prolylcarboxypeptidase): PMID 24107424, 21753204, 23072797, 24288722, 21624334, 21914199
- PRSS3 (serine protease 3): PMID 21865733, 21667229, 20639350, 22914644, 21550939, 21883894
- NR3C2 (nuclear receptor subfamily 3 group C member 2): PMID 19778545, 20427723, 22552267, 24046153, 21282553, 25064769
- ATP1B1 (ATPase Na+/K+ transporting subunit beta 1): PMID 20842349, 22778738, 22132789, 21334054, 22226844, 21068392
- SLC4A4 (solute carrier family 4 member 4): PMID 24005470, 20389022, 20389022, 21068392, 21068392, 23075671
- PRRT2 (proline rich transmembrane protein 2): PMID 19857597, 21949158, 20800063, 21315136, 22216333, 20007351
- CAV3 (caveolin 3): PMID 24312378, 24312378, 22216333, 24039740, 22683701
- SLC9A1 (solute carrier family 9 member A1): PMID 21613579, 21900251, 21613418, 24038847, 24038847, 21261728
- SLC9A7 (solute carrier family 9 member A7): PMID 21613579, 23764894, 21900251, 21613418, 24114656, 20696265
- F9 (coagulation factor IX): PMID 21544803, 24303840, 20590595, 22914644, 22914644, 22987920
- SLC8A1 (solute carrier family 8 member A1): PMID 22249110, 23152295, 24084100, 20869350, 24211335
- VTRNA1-1 (vault RNA 1-1): PMID 23732174, 22005681, 20971560, 24586504, 20100279, 22421400
- TYRP1 (tyrosinase related protein 1): PMID 24586504, 20435829, 20435829, 22192412, 21104316
- ABCC10 (ATP binding cassette subfamily C member 10): PMID 21646513, 22302997, 23732645, 23095755, 23645634, 20847077
- PLG (plasminogen): PMID 23145071, 24283895, 22987920, 22987920, 21550939, 23529637
- RHO (rhodopsin): PMID 22472891, 22194656, 22634011, 23060725, 23392723, 23152156
- SLC25A20 (solute carrier family 25 member 20): PMID 20362281, 20495897, 22192412, 22249110, 24401144, 24296547
- AQP2 (aquaporin 2): PMID 22591021, 24352504, 24352504, 23950570, 23950570, 22966789
- ATP8A2 (ATPase phospholipid transporting 8A2): PMID 21575590, 21130890, 24019969, 20435829, 22230350, 23226244
- IRF6 (interferon regulatory factor 6): PMID 21951807, 21991336, 20639350, 22076430, 22659881, 23274414
- HBB (hemoglobin subunit beta): PMID 22989414, 21789883, 21575590, 23235556, 21865743, 21823219
- MAPK3 (mitogen-activated protein kinase 3): PMID 20338684, 22702502, 19823867, 19823867, 24368771, 24102669
- ASIC3 (acid sensing ion channel subunit 3): PMID 21998313, 22005681, 20971560, 23435349, 23467344, 20100279
- NPPB (natriuretic peptide B): PMID 22872661, 22374202, 24019969, 22403794, 24296547

Compound: Amiloride hydrochloride dihydrate
